Disease: Drug-induced tardive dyskinesia
Species: Homo sapiens
Database: DisGeNET, all sources
UMLS: C3714760
Class: Disease or Syndrome

Score 0.1 to 0.3 (6):
- CYP1A2 (cytochrome P450 family 1 subfamily A member 2)
- CYP2D6 (cytochrome P450 family 2 subfamily D member 6 (gene/pseudogene))
- DRD2 (dopamine receptor D2)
- DRD3 (dopamine receptor D3)
- SLC18A2 (solute carrier family 18 member A2)
- SOD2 (superoxide dismutase 2)

Score below 0.1, mostly text-mined (88):
HTR2A, COMT, BDNF, NQO1, DRD4, HSPG2, DBH, HTR2C, PRL, PPIG, ADORA2A, AKT1, APOE, DRD1, GLI2, GPX1, GRIN2B, GSTM1, CYP4F3, NOS1, PDE4B, SLC6A3, SLC6A4, FUZ, LOC107987479,
ADORA3, ARRB2, BID, CHRM1, CHRM2, CNR1, CRYZ, CYP2B6, CYP3A4, CYP3A5, CYP17A1, ACE, DECR1, DPP6, TOR1A, ERBB4, ESR1, ESRRB, F2R, GABRB2, GABRG3, GCH1, GDNF, GFRA2, GNB3,
GRK6, GSK3B, GSTP1, GSTT1, NRG1, NR4A1, HTR1F, HTR3A, HTR6, LRP2, MAOA, MAOB, MTNR1A, MTNR1B, NOS3, PAH, ABCB1, PIP4K2A, PITX2, PPARG, PRKCD, SLC6A11, TAF1, TERC, TNF,
RGS9, TAAR5, DLGAP2, NRXN1, TBC1D9, MCF2L, DISC1, HPGDS, HAMP, PIP4K2C, SLCO6A1, PGP, GSTK1
